filamentous growth: decreased (hydroxyurea)
Saccharomyces cerevisiae S288C, Saccharomyces Genome Database phenotype annotations

Parent terms: is a filamentous growth: decreased

Genes whose perturbation gives this phenotype (4):
- MGA1 (Mga1p): null, homozygous diploid, HU-induced filamentous growth, decreased surface-spread filamentation PMID:23410832
- MSB2 (Msb2p): null, homozygous diploid, HU-induced filamentous growth, decreased surface-spread filamentation PMID:23410832
- MSN1 (Msn1p): null, homozygous diploid, HU-induced filamentous growth, decreased surface-spread filamentation PMID:23410832
- PTP3 (tyrosine protein phosphatase PTP3): null, homozygous diploid, HU-induced filamentous growth, decreased surface-spread filamentation PMID:23410832
